# Orthostatic Intolerance

Organism: Rattus norvegicus
Source: Rat Genome Database disease ontology annotations
Evidence codes: ISO sequence orthology

Symptoms of cerebral hypoperfusion or autonomic overaction which develop while the subject is standing, but are relieved on recumbency. Types of this include NEUROCARDIOGENIC SYNCOPE; POSTURAL ORTHOSTATIC TACHYCARDIA SYNDROME; and neurogenic ORTHOSTATIC HYPOTENSION. (From Noseworthy, JH., Neurological Therapeutics Principles and Practice, 2007, p2575-2576)

Genes annotated directly (1):
- Slc6a2 (solute carrier family 6 member 2): ISO from OMIM; ISO from CTD PMID:11458707; ISO from ClinVar PMID:25741868

Further genes annotated to more specific terms (14):
Abcb1a, Casq2, Col4a1, Cyb561, Dbh, Gnas, Gnb3, Hspa5, mt-Nd2, Nppb, Oprd1, Oprm1, Ryr1, Vcp

Identifier: DOID:9004453
Synonyms: MITRAL VALVE PROLAPSE SYNDROME
Parent terms: is a neurocirculatory asthenia; is a Primary Dysautonomias; is a Neurologic Manifestations
Child terms with annotated genes: Orthostatic Hypotension (11); Vasovagal Syncope (4)
